oxoadipate dehydrogenase complex
Rattus norvegicus, Gene Ontology annotations

A multi-enzyme complex that catalyzes the oxidative decarboxylation of 2-oxoadipate to glutaryl-CoA, thereby acting in the final step of lysine and tryptophan catabolism in mitochondria. The complex comprises multiple copies of three enzymes referred to as E1, E2 and E3: 2-oxoadipate dehydrogenase (E1), dihydrolipoamide S-glutaryltransferase (E2) and dihydrolipoamide dehydrogenase (E3).

Identifier: GO:0160167
Synonyms: OADHC
Parent terms: is a alpha-ketoacid dehydrogenase complex; is a transferase complex
Aspect: cellular component
Evidence codes: IEA electronic annotation; ISO sequence orthology

Genes annotated directly (3):
- Dhtkd1 (dehydrogenase E1 and transketolase domain containing 1): part of, IEA; ISO
- Dld (dihydrolipoamide dehydrogenase): part of, ISO
- Dlst (dihydrolipoamide S-succinyltransferase): part of, ISO
